GO term: late viral transcription
Species: Mus musculus
Database: Gene Ontology annotations
Description: The transcription of the final group of viral genes of the viral life cycle, following middle transcription, or where middle transcription doesn't occur, following early transcription. Involves the transcription of genes encoding structural proteins.
Identifier: GO:0019086
Parent terms: is a viral transcription
Aspect: biological process
Evidence codes: IEA electronic annotation; ISO sequence orthology

Genes annotated directly (3):
- Ccnt2 (cyclin T2): involved in, IEA; ISO
- Mon1b (MON1 homolog B, secretory traffciking associated): involved in, IEA; ISO
- Usf1 (upstream transcription factor 1): involved in, IEA; ISO
